# ABalpppapp

Organism: Caenorhabditis elegans
Source: WormBase anatomy annotations

embryonic cell

Genes expressed here (3):
- egl-18 (Putative transcription factor egl-18): WBPaper00004833
- elt-6 (Transcription factor elt-6): WBPaper00004833
- hcp-3 (Histone H3-like centromeric protein hcp-3): uncertain, WBPaper00005281

Genes expressed here: WBPaper00040986 (6):
cdc-5L ceh-32 ceh-41 cnd-1 dsl-1 myrf-2

Identifier: WBbt:0006156
Parent terms: is a embryonic cell
